Ependymal Cell, spinal cord
Homo sapiens, Human Reference Atlas ASCT+B tables

Located in: lumbar division of spinal cord central canal
Organ: spinal cord
References: https://doi.org/10.1016/j.neuron.2023.01.007

Gene markers (1):
- CFAP73 (cilia and flagella associated protein 73)
